MP_FOREBRAIN_HYPOPLASIA
Mus musculus, MSigDB 2026.2.Mm, Mammalian Phenotype Ontology

decrease in the number of normal cells in normal arrangement in the forebrain, typically resulting in decreased size

Exact source: MP:0000784

Members (24):
Mboat7, Axin1, Mtor, Ttc21b, Lias, Erf, Lrp6, Hsd17b7, Xpnpep1, Ccnf, Pign, Nr2e1, Lhx2, Arnt, Arid1a, Setd2, Ctnnb1, Otx2, Phgdh, Cycs, Tulp3, Pgap1, Hspa5, Ppil1
